Relations of Homo sapiens PIAS2 in curated interaction databases, through Pathway Commons

PIAS2 interacts with ACY3 (IntAct/BioGRID) [PMID 25416956]; ADA (IntAct/BioGRID) [PMID 21988832]; ADIPOQ (BIND) [PMID 15580267]; AKT1 (BIND/IntAct/BioGRID) [PMID 15580267, 17533377, 25241761]; APOA1 (BIND) [PMID 15580267]; APOE (IntAct) [PMID 31413325]; AR (BioGRID/HPRD) [PMID 9920921, 11117529, 11477070]; ARGLU1 (IntAct) [PMID 30698747]; ARHGEF39 (BIND) [PMID 15580267]; ARNT (BioGRID) [PMID 24618291]; ARPC4 (BIND) [PMID 15580267]; ATF2 (IntAct/BioGRID) [PMID 32296183]; ATM (BIND) [PMID 15580267]; BIN1 (IntAct) [PMID 31413325]; BIRC2 (BIND) [PMID 15580267]; BIRC3 (BIND) [PMID 15580267]; C1QA (IntAct/BioGRID) [PMID 21988832]; C5orf24 (IntAct/BioGRID) [PMID 32296183]; CACFD1 (BIND) [PMID 15580267]; CBS (IntAct/BioGRID) [PMID 32296183, 35914814]; CCDC14 (BIND) [PMID 15580267]; CCHCR1 (IntAct/BioGRID) [PMID 25416956]; CCL27 (BIND) [PMID 15580267]; CCND1 (BIND) [PMID 15580267]; CCNDBP1 (IntAct/BioGRID) [PMID 21516116, 25416956].
PIAS2 interacts with CD82 (BIND) [PMID 15580267]; CDC14B (BIND) [PMID 15580267]; CDCA8 (BioGRID) [PMID 18946085]; CDKN1A (BIND) [PMID 15580267, 15780936]; CDKN2A (BIND/BioGRID) [PMID 15580267, 20308430]; CDKN2B (IntAct/BioGRID) [PMID 25241761]; CEL (BIND) [PMID 15580267]; CENPA (BioGRID) [PMID 34079125]; CGGBP1 (IntAct/BioGRID) [PMID 32296183]; CHMP1A (IntAct) [PMID 16730941]; CHMP4B (IntAct/BioGRID/HPRD) [PMID 16730941]; CHMP5 (IntAct) [PMID 16730941]; CIC (BioGRID) [PMID 29844126]; CKS2 (BIND) [PMID 15580267]; CLASP2 (BIND) [PMID 15580267]; CLDN2 (BioGRID) [PMID 22731716]; COIL (BioGRID) [PMID 34079125]; CPNE5 (BIND) [PMID 15780936]; CRAT (BIND) [PMID 15580267]; CREB1 (IntAct/BioGRID) [PMID 32296183]; CREBBP (BioGRID) [PMID 28680062]; CSTF3 (BIND) [PMID 15580267]; CTBP1 (IntAct/BioGRID) [PMID 24722188]; CTDSPL (BIND) [PMID 15580267]; CTSD (BIND) [PMID 15580267].
PIAS2 interacts with DAPK1 (BIND) [PMID 15580267]; DDB2 (BIND) [PMID 15580267]; DDX39B (BIND/IntAct/HPRD) [PMID 14667819]; DES (IntAct/BioGRID) [PMID 32296183]; DEUP1 (IntAct/BioGRID) [PMID 32296183]; DLG2 (BIND) [PMID 15580267]; DMC1 (IntAct/BioGRID) [PMID 32296183]; DNMT3A (BioGRID) [PMID 14752048]; DOLK (BIND) [PMID 15580267]; DOLPP1 (BIND) [PMID 15580267]; DTX2 (BioGRID) [PMID 35198878]; EDC3 (IntAct/BioGRID) [PMID 32296183]; EHD1 (BIND) [PMID 15580267]; ELK1 (BIND/HPRD) [PMID 15920481]; ELK3 (IntAct/BioGRID) [PMID 35140242]; EPAS1 (IntAct) [PMID 20661221]; EPHA3 (BIND) [PMID 15580267]; ESR1 (BioGRID) [PMID 11117529]; ESR2 (BioGRID) [PMID 11117529]; ETV6 (IntAct/BioGRID) [PMID 35140242]; EXOSC8 (IntAct/BioGRID) [PMID 32296183]; FAM118B (IntAct/BioGRID) [PMID 32296183]; FEV (IntAct/BioGRID) [PMID 35140242]; FGF4 (BIND) [PMID 15580267]; FHIT (BIND) [PMID 15580267].
PIAS2 interacts with FKBP6 (IntAct/BioGRID) [PMID 32296183]; FLI1 (BIND/BioGRID) [PMID 15580267, 16148010]; FLRT1 (BIND) [PMID 15580267]; FMR1 (IntAct) [PMID 31413325]; FOSL1 (BIND) [PMID 15580267]; GADD45G (BIND) [PMID 15580267]; GAL (BIND) [PMID 15580267]; GAP43 (BIND) [PMID 15580267]; GBGT1 (BIND) [PMID 15580267]; GFAP (IntAct/BioGRID) [PMID 25416956, 25910212, 32296183]; GLUL (IntAct/BioGRID) [PMID 20936779]; GOLGA2 (IntAct/BioGRID) [PMID 25416956]; GRHL2 (IntAct/BioGRID) [PMID 32296183]; GRM8 (HPRD) [PMID 16144832]; GSTP1 (BIND) [PMID 15580267]; GTF2H1 (BIND) [PMID 15580267]; GTF2I (IntAct/BioGRID/HPRD) [PMID 12193603, 24722188]; GTF2IRD1 (BIND/BioGRID/HPRD) [PMID 12193603, 26275350]; H2BC10 (BioGRID) [PMID 34079125]; H2BC4 (BioGRID) [PMID 34079125]; H2BC6 (BioGRID) [PMID 34079125]; H2BC7 (BioGRID) [PMID 34079125]; H2BC8 (BioGRID) [PMID 34079125]; H3-3A (BioGRID) [PMID 36089195]; H3-3B (BioGRID) [PMID 36089195].
PIAS2 interacts with H3C1 (BioGRID) [PMID 36089195]; H3C10 (BioGRID) [PMID 36089195]; H3C11 (BioGRID) [PMID 36089195]; H3C12 (BioGRID) [PMID 36089195]; H3C2 (BioGRID) [PMID 36089195]; H3C3 (BioGRID) [PMID 36089195]; H3C4 (BioGRID) [PMID 36089195]; H3C6 (BioGRID) [PMID 36089195]; H3C7 (BioGRID) [PMID 36089195]; H3C8 (BioGRID) [PMID 36089195]; HBB (BIND) [PMID 15580267]; HBE1 (BIND) [PMID 15580267]; HDAC3 (HPRD) [PMID 12239342]; HESX1 (BIND) [PMID 15580267]; HIC1 (BioGRID) [PMID 17283066, 23704280]; HMBOX1 (IntAct/BioGRID) [PMID 32296183]; HMG20A (IntAct/BioGRID) [PMID 32296183]; HMG20B (IntAct/BioGRID) [PMID 32296183]; HMGXB4 (IntAct/BioGRID) [PMID 32296183]; HNRNPCL1 (IntAct/BioGRID) [PMID 32296183]; HNRNPUL1 (IntAct/BioGRID) [PMID 32296183]; HOMER1 (IntAct/BioGRID) [PMID 32296183]; HOOK1 (IntAct/BioGRID) [PMID 32296183]; HSDL2 (BIND) [PMID 15580267]; HUWE1 (BioGRID) [PMID 20624960].
PIAS2 interacts with IER5L (BIND) [PMID 15580267]; IFIH1 (BioGRID) [PMID 21156324]; IFNW1 (BIND) [PMID 15580267]; IGF2 (BIND) [PMID 15580267]; IGF2-AS (BIND) [PMID 15580267]; IKZF1 (IntAct/BioGRID) [PMID 32296183]; IMPDH1 (IntAct/BioGRID) [PMID 32296183]; JUN (BioGRID) [PMID 11867732]; KCNAB1 (BIND) [PMID 15580267]; KIFC3 (IntAct/BioGRID) [PMID 32296183]; KLF3 (IntAct/BioGRID) [PMID 35140242]; LCE1E (IntAct/BioGRID) [PMID 32296183]; LCE2C (IntAct/BioGRID) [PMID 32296183]; LINC02913 (BIND) [PMID 15580267]; LMNA (IntAct/BioGRID) [PMID 24623722, 29568061, 34079125]; LMNB1 (IntAct/BioGRID) [PMID 21516116, 34079125]; LMO1 (BIND) [PMID 15580267]; LTF (BIND) [PMID 15580267]; MANF (BIND) [PMID 15580267]; MAPK14 (BioGRID) [PMID 34686655]; MAPK8 (BioGRID) [PMID 19815509]; MAPKAPK2 (BioGRID) [PMID 23202365]; MAPKAPK3 (BIND) [PMID 15580267]; MBD1 (BioGRID/HPRD) [PMID 17066076]; MELK (BIND) [PMID 15580267].
PIAS2 interacts with MEN1 (BIND) [PMID 15580267]; MGAT2 (BIND) [PMID 15580267]; MIGA2 (BIND) [PMID 15580267]; MITF (BioGRID) [PMID 16029420]; MKRN2 (BIND) [PMID 15580267]; MLH1 (BIND) [PMID 15580267]; MLX (IntAct/BioGRID) [PMID 32296183]; MME (BIND) [PMID 15580267]; MMP1 (BIND) [PMID 15580267]; MNT (BioGRID) [PMID 33914337]; MRPL23 (BIND) [PMID 15580267]; MSX2 (BioGRID/HPRD) [PMID 9256341]; MTAP (BIND) [PMID 15580267]; MX1 (IntAct/BioGRID) [PMID 32296183]; MX2 (IntAct/BioGRID) [PMID 25416956]; MYC (IntAct/BioGRID) [PMID 17418410, 17471507, 30415952]; NAA35 (BIND) [PMID 15580267]; NABP2 (BioGRID) [PMID 32576812]; NAV2 (IntAct/BioGRID/HPRD) [PMID 16189514, 25416956]; NCAM1 (BIND) [PMID 15580267]; NDUFB6 (BIND) [PMID 15580267]; NEDD8 (IntAct) [PMID 18274552]; NFIL3 (BIND) [PMID 15580267]; NME7 (IntAct/BioGRID) [PMID 32296183]; NR3C1 (BioGRID) [PMID 11117529, 31182584].
PIAS2 interacts with NR4A1 (BioGRID) [PMID 28622293]; NUP98 (BIND) [PMID 15580267]; PAICS (IntAct/BioGRID) [PMID 32296183]; PAPPA (BIND) [PMID 15580267]; PARK7 (BioGRID/HPRD) [PMID 11477070]; PARP1 (IntAct/BioGRID) [PMID 19779455, 34079125]; PAX9 (IntAct/BioGRID) [PMID 35140242]; PAXIP1 (BioGRID) [PMID 22990118]; PC (BIND) [PMID 15580267]; PCNA (BioGRID) [PMID 32900933]; PGR (BioGRID) [PMID 11117529]; PHC1 (BioGRID) [PMID 25416956]; PIAS1 (IntAct/BioGRID/HPRD) [PMID 11877418, 25241761]; PIAS4 (BioGRID) [PMID 21988832]; PIP5K1B (BIND) [PMID 15580267]; PLAA (BIND) [PMID 15580267]; PLAG1 (BioGRID) [PMID 15208321]; PLAGL1 (BioGRID) [PMID 15208321]; PLEKHA4 (BioGRID) [PMID 31091453]; PLEKHB1 (BIND) [PMID 15580267]; PML (BioGRID) [PMID 21779164, 22406621, 34795231]; POPDC2 (BIND) [PMID 15580267]; PPIA (BioGRID) [PMID 25678563]; PPIL1 (BIND) [PMID 15780936]; PRCP (BIND) [PMID 15580267].
PIAS2 interacts with PRKAB2 (IntAct/BioGRID) [PMID 24722188, 25416956]; PRKN (BioGRID) [PMID 35509820]; PRKRA (IntAct/BioGRID) [PMID 32296183]; PRNP (BioGRID) [PMID 36543142]; PRPH (IntAct/BioGRID) [PMID 32296183]; PSMD5 (BIND) [PMID 15580267]; PTPA (BIND) [PMID 15580267]; PTPRD (BIND) [PMID 15580267]; PTPRG (BIND) [PMID 15580267]; PXK (BIND) [PMID 15580267]; PYGM (BIND) [PMID 15580267]; RAB44 (BIND) [PMID 15780936]; RACK1 (IntAct) [PMID 22210188]; RARB (BIND) [PMID 15580267]; RASGRP2 (BIND) [PMID 15580267]; RBL1 (BIND) [PMID 15580267]; RBMS3 (BIND) [PMID 15580267]; RBSN (BIND) [PMID 15580267]; RCOR1 (BioGRID) [PMID 18854179]; RELA (BIND) [PMID 15580267]; RFX2 (IntAct/BioGRID) [PMID 32296183]; RIC1 (BIND) [PMID 15580267]; RNF4 (BioGRID) [PMID 29180619]; RPL23A (BIND) [PMID 15580267]; RRM1 (BIND) [PMID 15580267].
PIAS2 interacts with RUFY1 (IntAct/BioGRID) [PMID 21988832]; RUNX1T1 (IntAct/BioGRID) [PMID 32296183]; SCHIP1 (BIND) [PMID 15580267]; SEC23A (IntAct/BioGRID) [PMID 32296183]; SF1 (BIND) [PMID 15580267]; SHQ1 (BIND) [PMID 15580267]; SIAH1 (BioGRID) [PMID 17533377]; SIAH2 (BioGRID) [PMID 17533377]; SLC1A2 (BIND) [PMID 15580267]; SLC3A2 (BIND) [PMID 15580267]; SLC6A5 (BIND) [PMID 15580267]; SMAD3 (BioGRID) [PMID 16777850]; SMAD4 (BioGRID/HPRD) [PMID 14514699, 16777850]; SMN1 (BioGRID) [PMID 34628513]; SMN2 (BioGRID) [PMID 34628513]; SNAI2 (BioGRID) [PMID 30612578]; SNIP1 (BIND/BioGRID/HPRD) [PMID 15231748, 27703003]; SOX5 (IntAct/BioGRID) [PMID 32296183]; SP7 (IntAct/BioGRID) [PMID 35140242]; SPATC1L (IntAct/BioGRID) [PMID 32296183]; SPI1 (BIND) [PMID 15580267]; SPINDOC (IntAct/BioGRID) [PMID 32296183]; SREBF2 (IntAct/BioGRID) [PMID 20936779]; SSR3 (BIND) [PMID 15580267]; STAT4 (BioGRID/HPRD) [PMID 12716907].
PIAS2 interacts with SUMO1 (BIND/IntAct/BioGRID/HPRD) [PMID 14609633, 16204249, 16524884, 19217413, 21988832, 25416956 and 1 more]; SUMO1P1 (IntAct/BioGRID) [PMID 21516116, 25416956]; SUMO2 (BioGRID) [PMID 16524884, 19217413, 19394292, 22578841, 32786267]; SUMO3 (IntAct/BioGRID) [PMID 16524884, 27374333, 35914814]; SYK (BIND) [PMID 15580267]; SYN3 (BioGRID) [PMID 32296183]; SYT8 (BIND) [PMID 15580267]; TADA3 (BIND) [PMID 15580267]; TCN1 (BIND) [PMID 15580267]; TEAD1 (IntAct/BioGRID) [PMID 35140242]; TGFBR2 (BIND) [PMID 15580267]; TH (IntAct/BioGRID) [PMID 32296183]; TICAM2 (IntAct/BioGRID) [PMID 21988832]; TM4SF4 (BIND) [PMID 15580267]; TMEFF1 (BIND) [PMID 15580267]; TMEM41B (BIND) [PMID 15580267]; TNC (BIND) [PMID 15580267]; TOPBP1 (BIND/IntAct) [PMID 15580267, 17006541]; TOPORS (BIND) [PMID 15580267]; TP53 (IntAct/BioGRID) [PMID 11867732, 18230642, 18624398, 19339993, 25241761, 34795231]; TRAF2 (IntAct/BioGRID) [PMID 22184250, 32296183]; TRAF3 (IntAct/BioGRID) [PMID 32296183]; TRAF5 (IntAct/BioGRID) [PMID 32296183]; TREX1 (BIND) [PMID 15580267]; TRIM23 (IntAct/BioGRID) [PMID 25416956].
PIAS2 interacts with TRIM27 (BioGRID) [PMID 15907835]; TRIM5 (BIND) [PMID 15580267]; TRIM50 (IntAct/BioGRID) [PMID 32296183]; TRIM55 (BioGRID) [PMID 18157088]; TRIM6 (BIND) [PMID 15580267]; TRIM63 (BioGRID) [PMID 18157088]; TRIM67 (BioGRID) [PMID 36215168]; TSPAN32 (BIND) [PMID 15580267]; TSR2 (IntAct/BioGRID) [PMID 25416956, 32296183]; TTF1 (BIND) [PMID 15580267]; TXLNA (IntAct/BioGRID) [PMID 32296183]; UBASH3B (IntAct/BioGRID) [PMID 32296183]; UBE2I (BIND/IntAct/BioGRID/HPRD) [PMID 11867732, 12177000, 14609633, 16148010, 16189514, 19549727 and 5 more]; UBE2L3 (BioGRID) [PMID 29643511]; UBQLN1 (IntAct/BioGRID) [PMID 32296183]; UVRAG (BIND) [PMID 15580267]; VHL (BIND) [PMID 15580267]; WEE1 (BIND) [PMID 15580267]; XPA (BIND) [PMID 15580267]; XRCC6 (BioGRID) [PMID 30585729]; YWHAH (BIND) [PMID 15580267]; ZBED1 (IntAct/BioGRID) [PMID 25416956]; ZBTB16 (IntAct/BioGRID) [PMID 32296183]; ZBTB8A (IntAct/BioGRID) [PMID 25416956]; ZC3H10 (IntAct/BioGRID) [PMID 32296183].
PIAS2 interacts with ZFP42 (IntAct/BioGRID) [PMID 32296183]; ZMYM2 (BioGRID) [PMID 32891193]; ZNF319 (IntAct/BioGRID) [PMID 32296183]; ZNF330 (BioGRID) [PMID 34079125]; ZNF451 (BioGRID) [PMID 18656483]; ZNRD2 (IntAct/BioGRID) [PMID 32296183]; ZPR1 (BIND) [PMID 15580267].